response to organic cyclic compound (GO:0014070)
Caenorhabditis elegans, WormEnrichr library Coexpression Predicted GO Biological Process 2018

Set type: genes predicted for the term from their co-expression with genes already linked to it

Genes (164):
aat-5, abts-3, ace-2, acly-1, aex-3, aldo-1, amt-3, bar-1, cab-1, camt-1, catp-7, ccb-1, cccp-1, cdka-1, ceh-18, cha-1, ckr-2, clip-1, cnt-1, copb-1, cpna-5, daf-37, daf-5, dgk-1, dkf-2,
dlk-1, dop-1, dop-2, dop-5, dyn-1, ears-1, eat-4, eat-6, eef-2, eelo-2, egl-10, egl-2, egl-21, egl-36, egl-4, egl-8, F21D12.3, F54C9.7, flp-1, gap-1, gar-1, gar-2, gbb-1, gbb-2, gcy-28,
glc-3, glr-3, glr-5, gnrr-4, got-1.2, gpa-7, gpcp-1, grk-2, haf-4, haf-9, hda-4, hif-1, hsp-1, hxk-2, ida-1, jph-1, K02F3.2, K09E9.4, K11H12.9, kcc-2, kin-1, kin-2, klu-1, klu-2, lgc-39,
lgc-46, lgc-50, lgc-56, lin-14, madd-4, madf-9, marc-5, mbl-1, mca-3, mec-1, mef-2, mek-2, mgl-2, mgl-3, nca-2, ncr-1, ncx-4, nep-2, nhr-6, nhx-8, nkb-1, nkb-3, nlp-14, pck-1, pde-1,
pde-3, pde-4, pde-6, pdfr-1, pept-3, pkc-1, plc-1, ptl-1, qui-1, rab-3, rabx-5, rack-1, rbf-1, rig-6, rimb-1, rpl-15, rpl-24, rpl-6, rpl-7, rpl-9, rps-3, rps-4, rps-5, rps-7, saeg-1,
sbt-1, slo-2, snt-1, snt-4, strt-10, tax-6, tbc-17, tbc-8, tmc-1, tom-1, tpa-1, trak-1, trk-1, trp-2, twk-39, tyra-3, ubc-17, ubc-21, unc-10, unc-103, unc-104, unc-11, unc-13, unc-17, unc-18,
unc-2, unc-25, unc-32, unc-36, unc-41, unc-43, unc-49, unc-58, unc-64, unc-7, unc-79, unc-80, unc-9, wars-1
